Cell type: Conventional dendritic cell 1(cDC1), Liver
Species: Homo sapiens
Database: CellMarker 2.0
Papers: Single-cell RNA sequencing reveals the heterogeneity of liver-resident immune cells in human. Cell discovery 2020 (PMID 32351704)
Tissue: Liver
Condition: normal

Marker genes (3):
- CLEC9A (C-type lectin domain containing 9A): experiment (PMID 32351704)
- H4C3 (H4 clustered histone 3): reported as HIST1H4C; experiment (PMID 32351704)
- PTTG1 (PTTG1 regulator of sister chromatid separation, securin): experiment (PMID 32351704)
